# pentose metabolic process

Organism: Rattus norvegicus
Source: Gene Ontology annotations
Aspect: biological process
Evidence codes: IBA biological aspect of ancestor; ISO sequence orthology

The chemical reactions and pathways involving a pentose, any monosaccharide with a chain of five carbon atoms in the molecule.

Genes annotated directly (2):
- Fggy (FGGY carbohydrate kinase domain containing): involved in, IBA
- Fkrp (fukutin related protein): acts upstream of or within, ISO

Further genes annotated to more specific terms (12):
- Dhdh (dihydrodiol dehydrogenase)
- G6pd (glucose-6-phosphate dehydrogenase)
- Rpia (ribose 5-phosphate isomerase A)
- Uxs1 (UDP-glucuronate decarboxylase 1)
- Otogl (otogelin-like)
- Pgd (phosphogluconate dehydrogenase)
- Dcxr (dicarbonyl and L-xylulose reductase)
- Otog (otogelin)
- Nudt5 (nudix hydrolase 5)
- Cbr2l1 (carbonyl reductase 2 like 1)
- Rbks (ribokinase)
- Xylb (xylulokinase)

Identifier: GO:0019321
Synonyms: pentose metabolism
Parent terms: is a monosaccharide metabolic process
Child terms with annotated genes: xylulose metabolic process (3); D-ribose metabolic process (3); pentose biosynthetic process (2); pentose catabolic process (3); arabinose metabolic process (2); D-xylose metabolic process (3)
